WASH complex
Drosophila melanogaster, Gene Ontology annotations

A protein complex that localizes at the surface of endosomes, where it recruits and activates the Arp2/3 complex to induce actin polymerization. In human, the WASH complex is composed of F-actin-capping protein subunits alpha and beta, WASH1, FAM21, KIAA1033, KIAA0196 and CCDC53.

Identifier: GO:0071203
Parent terms: is a protein-containing complex; part of cytoplasm
Aspect: cellular component
Evidence codes: IBA biological aspect of ancestor; IDA direct assay; IEA electronic annotation; IPI physical interaction; ISS sequence or structural similarity

Genes annotated directly (7):
- CCDC53 (Coiled-coil domain containing 53): part of, IDA PMID:20498093; IPI PMID:20498093; IDA PMID:32503943; IEA; 2 more
- cpa (capping protein alpha): part of, ISS PMID:20714399
- cpb (capping protein beta): part of, ISS PMID:20714399
- FAM21 (Family with sequence similarity 21): part of, IDA PMID:20498093; IPI PMID:20498093; IDA PMID:32503943; IBA
- Strump (Strumpellin): part of, IDA PMID:20498093; IPI PMID:20498093; IDA PMID:32503943; IEA; 2 more
- SWIP (Strumpellin and WASH-interacting protein): part of, IDA PMID:20498093; IPI PMID:20498093; IDA PMID:32503943; IEA; 2 more
- wash (washout): part of, IDA PMID:20498093; IPI PMID:20498093; IDA PMID:32503943; IEA; 2 more
